Bardet-Biedl syndrome 17
Mus musculus, Rat Genome Database disease ontology annotations

A Bardet-Biedl syndrome that has material basis in homozygous or compound heterozygous mutation in the LZTFL1 gene on chromosome 3p21.

Identifier: DOID:0110139
Synonyms: BBS17; LZTFL1-RELATED CONDITION
Parent terms: is a Bardet-Biedl syndrome
Evidence codes: IAGP association of genotype and phenotype; IEP expression pattern; ISO sequence orthology

Genes annotated directly (3):
- Stxbp1 (syntaxin binding protein 1): IEP PMID:26216965
- Lztfl1 (leucine zipper transcription factor-like 1): IAGP from MouseDO; ISO from OMIM; ISO from ClinVar PMID:17576681
- Stx3 (syntaxin 3): IEP PMID:26216965
